Organism: Homo sapiens
Source: Harmonizome dataset dbGAP Gene-Trait Associations
Set type: trait
Association: gene-trait associations curated from genetic association studies
Measurement: genetic association by data aggregation from genome-wide association and other genetic association studies

Genes (27):
HIVEP3, UBE2E2, ST8SIA6, ECPAS, PIGL, ZCCHC2, PPP1R9A, FGF14, THSD7B, OSCP1, PPP2R2B, SORL1, TENM4, PPM1E, TARBP1, NCAPD3, CDK15, PCNT, LRRK1, CTDSPL, TMEM132D, DLGAP1, CASC15, PLCL2, RUNX1T1,
WWP2, EXOC4

Gene set: Neuropsychological Tests
Tests designed to assess neurological function associated with certain behaviors. They are used in diagnosing brain dysfunction or damage and central nervous system disorders or injury. (Experimental Factor Ontology, EFO_0003926)
